Organism: Xenopus laevis
Source: Gene Ontology annotations
Aspect: molecular function
Evidence codes: ISS sequence or structural similarity

Genes annotated directly (1):
- adrm1.L (ADRM1 26S proteasome ubiquitin receptor L homeolog): enables, ISS

GO term: endopeptidase activator activity
Binds to and increases the activity of an endopeptidase.
Identifier: GO:0061133
Parent terms: is a peptidase activator activity; is a endopeptidase regulator activity
